Phenotype: chemical compound accumulation: increased (potassium molecular entity)
Species: Saccharomyces cerevisiae S288C
Database: Saccharomyces Genome Database phenotype annotations
Parent terms: is a chemical compound accumulation: increased

Genes whose perturbation gives this phenotype (1):
- ARG56 (bifunctional acetylglutamate kinase/N-acetyl-gamma-glutamyl-phosphate reductase): reduction of function, classical genetics PMID:35543513
